Organism: Homo sapiens
Source: ChEA3 tissue library, muscle
Content: genes co-expressed with the factor in samples of this tissue

Co-expressed genes (300):
SNX33, TNFRSF1A, C1RL, LTBR, CAPN5, TRIP6, CNOT12, MXRA8, VAT1, TBC1D2B, CORO1B, LAMP1, NADK, ATP8B2, OSBPL5, NUMBL, RAB13, PLEKHO2, HPS1, MAN2B2, CTTN, ABL1, MGAT1, B3GNT9, FGFR1,
LRP10, TTC7A, MMP2, CLIP3, MAP3K12, SHFL, G6PD, RARG, GPR176, NFATC4, RECK, BASP1, TIMP2, KANK2, MYD88, CLMP, C1R, GBA1, SLC2A10, MAN2B1, SH3PXD2B, GRN, HEXB, PPM1M, TSPAN4,
GNAI2, MVP, SLC25A43, EHD2, TFE3, EFEMP2, C1S, CRTAP, SSH3, LPAR1, TMEM248, MEIS3P1, TWSG1, FCHSD1, MARVELD1, EMILIN1, SGSH, MRGPRF, UBE2Z, MGAT4B, CD81, HDAC7, SHKBP1, EMP3, TRIOBP,
SCPEP1, ADM, PLXNB1, APPL2, CYBC1, NIBAN2, METRNL, PLD2, LAYN, NFE2L2, SHISA5, GLMP, SLC39A13, LGALS3, NEK6, LY6E, CSF1, TRADD, IL1R1, CNP, RETREG2, CTSA, CBLN3, RNF24, TRAF7,
GNL1, HRH1, ANKRD53, EML3, PRSS12, TMEM43, COL6A2, MTMR11, CACNB3, STAT2, SLC35B2, RAB34, CD44, RAB5C, PCOLCE, MYO1D, PCDHGA12, HGSNAT, CAMK2N1, NAGLU, CYBRD1, SCARA3, C14orf132, EHBP1, CTSO,
PCDHGC3, NR2F1, PARP4, RHBDF1, EPS8L2, TRAM1, PTPRA, HS1BP3, GPR108, ARPC1B, SDF4, TCIRG1, CLSTN1, CALHM2, ANKRD13A, STXBP1, GJD3, SFXN3, DGKA, WASHC2A, PI4K2A, CREBL2, SYDE1, TCF21, ECM1,
MAPK7, DAP, PIP5K1C, RP11-579D7.8, CD99, ERGIC1, MAPK3, LOXL1, CABLES1, KDSR, GNA12, BAX, MOXD1, ARAP1, ZC3H7B, NIPAL2, KCND1, GPR137B, RRBP1, CHPF2, ARHGEF5, ZFP36L2, TXLNA, GPNMB, CNN2,
NAB2, TM9SF1, RBP5, TPST1, ITM2B, FUCA2, TMCO4, GREM1, ADH5, TPP1, PODN, TPD52L2, SERPING1, SCAMP4, CCBE1, BACE1, ARHGEF10, CDC42EP4, CDIPT, DAB2, IGFBP4, OSMR, ERMAP, SLC39A1, SWAP70,
XG, PLPP3, GRK5, MMP17, XPC, NBL1, PIANP, EVA1B, CD151, VEGFC, TRIM46, STEAP1, TRPV4, GAL3ST4, CYB5R3, RAB35, MUC1, NUDT18, MPZL1, ABR, CDC25B, ADAM33, RPS6KA2, SRPX, TRAM2,
SYT11, LPIN2, FEZ1, AP3S1, MYO1C, MXD4, RRAS, AOX1, GNS, PEPD, ARSA, PRNP, PML, FOXF2, CTSK, MDGA1, CERS2, RIN3, NAALADL1, AKAP12, XPO6, NKX6-1, MBTPS1, SMARCD2, PLBD2,
UNC93B1, CDC42EP2, NCSTN, LRRN4CL, SHC1, MINK1, MMP14, TAGLN2, QSOX1, C6orf89, TRIM26, RNH1, TSPAN5, CPT1C, ZYX, TGOLN2, LLNLR-271C9.1, ABCC1, SLC1A5, LDOC1, DRAM1, PGLS, TWIST2, IDUA, NPR2,
DCTD, GNG12, ANKS6, DOCK1, MICALL2, COL6A1, RP11-100G15.7, FKBP9, EVC, APMAP, MYOF, TCTN3, SLC38A10, GPSM1, PHETA2, F2RL2, FNDC4, SDC4, CYFIP1, TBC1D9B, CLDN23, MOB3A, P3H3, ANKDD1A, UNC119B

Transcription factor: STAT6 (signal transducer and activator of transcription 6)
